Organism: Homo sapiens
Source: Harmonizome dataset GO Biological Process Annotations 2025
Set type: biological process
Association: gene-biological process associations from curated gene annotations
Measurement: association by literature curation

Genes (46):
ADAMTS19, COL12A1, COL5A2, OPTC, PLOD2, CRTAP, P4HA1, LOXL3, COL2A1, TGFB2, ADAMTS2, DPT, LOX, COLGALT1, SERPINH1, COL11A2, TLL1, SERPINF2, PXDN, PLOD3, P4HA3, COL1A1, LOXL1, COL5A1, TGFBR1,
ADAMTS14, LOXL4, COL14A1, SCX, COL11A1, ADAMTS3, PLOD1, NF1, COLGALT2, CYP1B1, BMP1, LOXL2, P3H4, TLL2, ATP7A, DDR2, COL5A3, GREM1, LUM, COL3A1, COL1A2

Gene list: collagen fibril organization
Any process that determines the size and arrangement of collagen fibrils within an extracellular matrix. (Gene Ontology, GO_0030199)
Link: http://amigo.geneontology.org/amigo/term/GO:0030199
